decreased size of the archenteron
Xenopus laevis, Xenbase phenotype annotations

An abnormal reduction in the size of the archenteron.

Identifier: XPO:0103322
Synonyms: abnormally small archenteron

Genes whose perturbation gives this phenotype (2):
- sdc4.L (syndecan 4 L homeolog): morpholino injection PMID:27235146
- sdc4.S (syndecan 4 S homeolog): morpholino injection PMID:27235146
